# cone-shaped colony morphology

Organism: Schizosaccharomyces pombe
Source: PomBase single-locus phenotype annotations

A colony morphology phenotype in which the colony spreads laterally to a lesser extent, and grows vertically to a greater extent, resulting in a more conical shape, than a wild-type colony.

Genes whose perturbation gives this phenotype (1):
- lkh1 (dual-specificity): lkh1delta (deletion, microscopy) PMID:23697806

Identifier: FYPO:0002296
Synonyms: piled-up colony morphology
Parent terms: is a abnormal colony morphology
